Set: PMC5413911-rsob170027supp3.xlsx-Down Regulated Genes-All Significantly Down Regulated Genes Determined By DESeq2 Fold Change Greater Than 1 3 Going Down From An FPKM Of At Least 2
Species: Homo sapiens
Database: Enrichr library Rummagene signatures
Study: PMC5413911
Set type: gene sets mined from supplementary tables of open-access papers
Resource: https://rummagene.com/

Labelled down (1107):
A4GALT, ABCC3, ABCC9, ABHD5, ABL2, ACAA2, ACADVL, ACOT11, ACTG1, ACTN2, ADAM12, ADAM19, ADAMTS1, ADAMTS2, ADAMTS5, ADAMTS6, ADAMTSL5, ADAP1, ADARB1, ADCK5, ADGRE2, ADGRE5, ADGRG1, ADNP2, ADPRM,
ADRB2, ADTRP, AEBP1, AFAP1L1, AGAP1, AGER, AGMAT, AGO4, AHRR, AJAP1, AK4, AK4P3, AKAP12, AKAP8L, AKIRIN2, AKR1B1, AKR1C1, AKR1C2, AKR1C3, AKR1C4, AKR1E2, ALAS1, ALCAM, ALDOC, ALPK2,
AMMECR1L, AMOTL2, ANGPT1, ANGPTL4, ANKHD1, ANKHD1-EIF4EBP3, ANKRD1, ANKRD10, ANKRD12, ANKS3, ANKZF1, ANTXR1, AP5Z1, APBB3, AREG, ARHGAP24, ARHGAP26, ARHGAP31, ARHGAP32, ARHGEF19, ARHGEF25, ARID4B, ARID5A, ARL5B, ARRDC3,
ARRDC4, ASB6, ASNS, ASPHD1, ATF3, ATG16L2, ATG4D, ATOH8, ATOSA, ATOSB, ATP10A, ATP1B1, B3GNT2, B3GNT9, BACH1, BAIAP2L1, BANP, BASP1, BCL6, BCL7A, BEX1, BEX2, BGN, BIN1, BIRC2,
BIRC3, BMAL1, BMP2, BMP6, BNIP3, BRAF, BRD1, BRD2, BRD4, C2CD2L, C5AR2, CABLES1, CAMSAP1, CAPN10, CAPN3, CAPRIN2, CARMIL2, CBARP, CBLB, CBLL1, CBLL2, CCDC142, CCDC174, CCDC59, CCDC71L,
CCDC8, CCDC80, CCDC9, CCK, CCL20, CCL5, CCN2, CCNB1IP1, CCNE1, CCNL1, CCNT2, CD274, CD7, CD79A, CDC14A, CDC26, CDC42SE1, CDH11, CDH2, CDH20, CDIP1, CDK5R1, CDKN2AIP, CDYL2, CEACAM1,
CEACAM19, CEACAM21, CEACAM5, CEACAM6, CEACAM7, CEBPG, CEMIP, CENATAC, CEP83, CEP95, CERK, CES1, CES1P1, CH25H, CHAC1, CHD2, CHFR, CHIC2, CHKA, CHMP1B, CHST7, CHTF18, CIART, CITED2, CLASRP,
CLCF1, CLCN2, CLDN15, CLEC3B, CLK1, CLK2, CLK4, CMTM4, CNNM4, CNTN3, COL18A1, COL4A1, COL4A2, COL5A1, COL7A1, COMP, CORO2A, CORO7, COXFA4L2, CPEB4, CRADD, CRAMP1, CREB5, CREBRF, CRELD1,
CRIM1, CRIP2, CRISPLD2, CRLF1, CRYAB, CRYM, CSF1R, CSGALNACT2, CSRNP1, CSRNP2, CSRP2, CTH, CTHRC1, CTSF, CTU1, CWC22, CWC25, CXCL1, CXCL11, CXCL12, CXCL2, CXCL3, CXCL5, CXCL6, CXXC5,
CYGB, CYLD, CYP1A1, CYTH3, DACT3, DAPK3, DAW1, DCBLD1, DCP1A, DCUN1D2, DDIT3, DENND4B, DEPDC7, DGKD, DGKI, DIRAS1, DIXDC1, DKK1, DKK3, DLG4, DLX2, DMTF1, DNAJA4, DNAJB5, DNAJB9,
DNAJC1, DNAJC25, DNAJC25-GNG10, DNM1, DOK4, DOT1L, DPT, DSP, DTX3, DUSP1, DUSP16, DUSP4, DUSP5, DYNLT1, DZIP1L, E2F7, EAF1, EFNB2, EFS, EGR2, EIF4A2, ELFN2, ELL, ELL2, ENAH,
ENO2, EPC1, EPHA2, EPHB1, EPHB2, ERBIN, ERCC2, EREG, ERF, ERN1, ERO1B, ERRFI1, ESF1, ESM1, ESYT3, ETS1, ETS2, ETV3, EVA1A, F3, FAM131A, FAM174A, FAM219A, FAP, FBLIM1,
FBLN7, FBRSL1, FBXL2, FBXO32, FBXO41, FCHSD2, FERMT2, FEZ2, FGF1, FGF2, FGF7, FGFRL1, FHL3, FHOD3, FICD, FILIP1L, FLCN, FLNC, FLRT2, FLT1, FMN2, FMR1, FNBP1L, FNBP4, FNIP2,
FOSB, FOXC2, FOXD1, FOXF1, FOXL1, FOXN2, FOXO1, FOXO3, FOXP4, FRMD3, FRMD4A, FRMD6, FRS2, FSTL3, FUBP1, FURIN, FXR2, FZD7, FZD8, GABARAPL1, GABARAPL3, GABBR1, GABBR2, GABRE, GADD45A,
GADD45B, GAL, GALNT15, GALNT18, GARRE1, GATA2, GATAD2B, GBGT1, GBP5, GCA, GCLC, GDI1, GDNF, GDPD3, GEM, GET4, GLI2, GLIS3, GMEB2, GMIP, GNB3, GNRH1, GON4L, GOPC, GORAB,
GPAM, GPATCH2, GPCPD1, GPN2, GPR137C, GPR176, GPR68, GPRC5A, GPX3, GPX7, GRB14, GREM2, GRIA3, GRK6, GSE1, GSTM1, GSTM3, GSTM5, GTF2B, GTF2IRD1, GTPBP2, GZF1, H2AC4, H2AC8, H2BC18,
HAPSTR1, HAS2, HBEGF, HCLS1, HDAC5, HDAC9, HECA, HELQ, HES1, HEY1, HIP1, HIPK3, HIVEP2, HMOX1, HOMER2, HOXB9, HR, HRH1, HS3ST2, HS3ST3A1, HS3ST3B1, HSBP1L1, HSD11B1, HSD17B2, HSPB2,
HSPB7, HSPBAP1, HTR7, HTRA1, HTRA3, ICAM1, ID1, ID2, ID3, IER2, IER3, IER5L, IFIH1, IFIT2, IFITM10, IFRD1, IGFBP3, IGFBP4, IGFBP7, IGSF9B, IL11, IL13RA2, IL1R2, IL24, IL27RA,
IL33R, IL36R, IL6, INAFM1, INHBA, INSYN2B, INTS6, IP6K2, IRAK2, IRGQ, IRS2, IRX1, IRX2, IRX5, ISG20, ISLR, ISYNA1, ITGA5, ITGA6, ITGB3, ITGB5, ITPKC, IVNS1ABP, IWS1, JARID2,
JAZF1, JCAD, JMJD1C, JMJD6, JUN, JUNB, KANK1, KANSL1, KANSL1L, KANSL2, KCMF1, KCNC4, KCNG1, KCNJ15, KCNK1, KCNN4, KCNS2, KCTD11, KCTD13, KCTD15, KCTD5, KDM3A, KDM5B, KDM5C, KDM6A,
KDM6B, KDM7A, KHDC4, KIF7, KITLG, KLC3, KLC4, KLF10, KLF11, KLF13, KLF15, KLF2, KLF4, KLF7, KLHL11, KLHL17, KLHL24, KLHL26, KLHL28, KMT2B, KMT5B, KRABD5, KRCC1, KRT7, L3MBTL3,
LAPTM5, LARP1B, LATS2, LBH, LBHD1, LCAT, LCE1B, LCE1C, LCE1E, LEMD2, LENG8, LETM2, LFNG, LIF, LIMD2, LIME1, LIMK2, LIN37, LIN7B, LINS1, LMCD1, LOX, LOXL2, LPCAT2, LRIF1,
LRP12, LRRC15, LRRC3, LRRC37A, LRRC37A2, LRRC37A3, LRRC37B, LRRC49, LRRC8A, LRRN3, LRSAM1, LSMEM1, LTBP2, LTK, LY6K, MACIR, MAFF, MAFG, MAFK, MALL, MALT1, MAP1LC3B, MAP1LC3B2, MAP2, MAP2K1,
MAP3K2, MAP3K4, MAPK13, MAPK8, MAPK8IP3, MARCKSL1, MC1R, MCOLN1, MDM4, MED26, MEDAG, METTL25B, METTL9, MICAL2, MICU3, MLF1, MLPH, MMP10, MMP12, MMP14, MMP19, MMP3, MNMIP1, MOSPD2, MPP3,
MRAS, MRC2, MROH1, MSX1, MT1X, MT2A, MTMR11, MTSS1, MUS81, MXD1, MYL9, MYO10, MYSM1, NAB2, NAGS, NAIF1, NAPRT, NARF, NAT9, NAV2, NCK2, NEBL, NECAB3, NEDD4L, NFATC1,
NFIL3, NFKB2, NFKBIA, NFKBIB, NFKBIE, NFKBIL1, NFKBIZ, NFYA, NGF, NHERF2, NLRP1, NMB, NOAZFP, NOCT, NOL3, NOTCH3, NPAS1, NPR2, NQO1, NR1D1, NR1D2, NR3C1, NR4A1, NRIP3, NSMCE2,
NUDT17, NUFIP1, OFD1, OSGIN1, OSGIN2, OTUD3, OTUD7B, P3H2, P4HA1, P4HA2, P4HA3, PABPC1L, PALM2AKAP2, PAN2, PCF11, PCID2, PCOLCE2, PDE8A, PDK1, PDK3, PDLIM4, PDLIM7, PDPN, PDRG1, PELI1,
PENK, PER1, PF4, PF4V1, PFKFB3, PFKFB4, PHF1, PHYKPL, PILRB, PINLYP, PIR, PITPNM3, PKIA, PKP1, PLA2G4C, PLCB4, PLEK2, PLEKHF2, PLEKHG2, PLEKHM2, PLEKHN1, PLEKHO1, PLIN2, PLK2, PLOD2,
PLPP4, PLXNA2, PLXNA3, PLXNC1, PMAIP1, PMEPA1, PNRC1, PODXL, POFUT2, POLG2, POLM, POP1, POPDC1, POPDC3, PORCN, PPM1D, PPP1R13L, PPP1R14C, PPP1R15A, PPP1R3C, PPP3CC, PRICKLE2, PRPF39, PRPS1, PRR5L,
PRRX2, PRSS1, PRSS2, PRSS3, PRSS3P2, PSCA, PSD4, PSG1, PSG3, PSG4, PSG6, PSG7, PSG8, PSG9, PSPC1, PTBP2, PTGES, PTGS1, PTGS2, PTK2B, PTPDC1, PTPN1, PTPRF, PTPRJ, PTPRN,
PVR, PWWP2A, PXDC1, PXDN, PYROXD1, RAB24, RAB31, RAB40A, RAB40AL, RAB40B, RAB5IF, RAMP1, RAPH1, RARA, RASA4, RASA4B, RB1CC1, RBAK, RBBP6, RBM33, RBM39, RBP4, RCAN1, RELB, RELT,
RENBP, RFLNB, RFTN1, RFX1, RFX8, RGL2, RGS20, RHBDD3, RHBDF2, RHOB, RIOK3, RIT1, RLF, RMND5A, RND3, RNF103, RNF217, RORA, RP9, RPS28, RPS6KA1, RSAD2, RSRC2, RSRP1, RUNX1,
RUSC2, RYBP, S1PR1, S1PR3, SACK1G, SALL1, SAMD1, SAMD11, SAT1, SCARF2, SCG5, SCUBE3, SDCBP2, SDE2, SEC14L2, SEMA7A, SERPINB10, SERPINE1, SERTAD1, SERTAD2, SESN2, SETD5, SEZ6L2, SGIP1, SGK1,
SH3BP4, SH3BP5L, SH3RF1, SHANK3, SHB, SHISAL1, SHROOM3, SIAH1, SIK3, SIPA1L1, SIRPA, SIRT1, SIRT7, SKIL, SLC15A4, SLC16A3, SLC17A9, SLC19A2, SLC1A1, SLC20A1, SLC22A17, SLC25A25, SLC25A37, SLC26A6, SLC35F2,
SLC38A4, SLC3A2, SLC44A2, SLC4A7, SLC66A1, SLC66A2, SLC6A6, SLC6A8, SLC7A11, SLC7A6OS, SLC9A5, SLU7, SMAD6, SMAD7, SMAD9, SMARCD3, SMCO4, SMURF1, SMURF2, SNAI1, SNAI2, SNAPC1, SNX16, SNX30, SNX9,
SOCS2, SOWAHC, SOX4, SPAG4, SPDL1, SPHK1, SPIRE1, SPOCD1, SPON1, SPON2, SPRY2, SPRY4, SPRYD3, SRPX2, SRSF7, SS18L1, SSTR1, ST3GAL1, STC2, STEAP2, STK38L, STMN2, STX3, STX5, STXBP2,
STYXL1, SYNE1, SYNPO, SYTL3, TAF1C, TAF1D, TAGLN, TAGLN3, TALDO1, TBC1D2, TBC1D4, TBC1D7, TBKBP1, TBX1, TBX2, TBX21, TCEAL3, TCEAL5, TCEAL7, TCIRG1, TDG, TDRKH, TET2, TET3, TFPI2,
TFPT, TGFB1, TGFB1I1, TGFBI, TGIF2, THAP1, THAP2, THBS1, THOC6, THUMPD2, TIMM23, TIMM23B, TIMP1, TIMP3, TIPARP, TJAP1, TLR2, TMEM106A, TMEM176A, TMEM176B, TMEM200A, TMEM223, TMEM41B, TMEM91, TNC,
TNFAIP3, TNFRSF10A, TNFRSF10B, TNFRSF10C, TNFRSF10D, TNFRSF12A, TNIP1, TOGARAM1, TOM1, TOR4A, TPM1, TPST1, TRAF1, TRIB3, TRNP1, TRPC1, TSC22D1, TSC22D2, TSC22D3, TSHZ3, TSLP, TSPAN13, TSPYL2, TUBA4A, TUFT1,
TXNIP, TXNL4B, TXNRD1, TYRO3, UAP1, UAP1L1, UBALD1, UBAP1, UBC, UBOX5, UCN2, UGCG, ULBP1, ULBP2, ULBP3, ULK1, UPP1, USP36, USP37, USPL1, UST, VCPKMT, VDR, VEGFA, VEGFC,
VGF, VLDLR, WAC, WASH2P, WASH3P, WASH4P, WASH6P, WASHC1, WDR90, WHAMM, WHR1, WNK4, WNT5B, WTIP, WWC2, YJEFN3, YJU2B, YOD1, YPEL5, YRDC, YTHDC1, YY1AP1, ZBTB17, ZBTB2, ZBTB21,
ZBTB43, ZBTB48, ZBTB5, ZC3HAV1, ZCCHC10, ZCCHC14, ZCCHC8, ZFP36L1, ZHX2, ZMIZ1, ZMYM5, ZNF124, ZNF136, ZNF189, ZNF202, ZNF212, ZNF23, ZNF251, ZNF267, ZNF274, ZNF281, ZNF296, ZNF316, ZNF317, ZNF319,
ZNF324, ZNF324B, ZNF335, ZNF354A, ZNF354B, ZNF383, ZNF408, ZNF410, ZNF418, ZNF419, ZNF444, ZNF469, ZNF473, ZNF486, ZNF503, ZNF506, ZNF513, ZNF536, ZNF557, ZNF558, ZNF582, ZNF583, ZNF585A, ZNF585B, ZNF646,
ZNF654, ZNF670, ZNF672, ZNF679, ZNF692, ZNF697, ZNF703, ZNF722, ZNF735, ZNF746, ZNF764, ZNF768, ZNF773, ZNF8, ZNF827, ZNF836, ZNF841, ZNF878, ZNF880, ZNG1A, ZNG1B, ZNG1C, ZNG1E, ZNG1F, ZRANB1,
ZRSR2, ZRSR2P1, ZSCAN12, ZSCAN21, ZSCAN26, ZSWIM4, ZSWIM6
